Organism: Rattus norvegicus
Source: Gene Ontology annotations
Aspect: molecular function
Evidence codes: IBA biological aspect of ancestor; IEA electronic annotation; ISO sequence orthology

Genes annotated directly (1):
- Nans: enables, IEA; IBA; ISO

GO term: N-acylneuraminate-9-phosphate synthase activity
Catalysis of the reaction: H2O + phosphoenolpyruvate + N-acyl-D-mannosamine 6-phosphate = phosphate + N-acylneuraminate 9-phosphate.
Identifier: GO:0047444
Synonyms: N-acetylneuraminic acid phosphate synthase activity
Parent terms: is a transferase activity, transferring alkyl or aryl (other than methyl) groups
